myocarditis
Xenopus tropicalis, Alliance of Genome Resources disease annotations

An extrinsic cardiomyopathy that is characterized as an inflammation of the heart muscle.

Identifier: DOID:820
Synonyms: Carditis; Myocardial Inflammation; Myocarditides
Parent terms: is a cardiomyopathy; is a extrinsic cardiomyopathy
Child terms with annotated genes: neonatal nephrocutaneous inflammatory syndrome (1); neonatal inflammatory skin and bowel disease 1 (1); autoimmune myocarditis (20); acute myocarditis (1); rheumatic myocarditis (4)
Evidence codes: IEA electronic annotation

Associated genes (29):
- ace (angiotensin I converting enzyme): implicated via orthology, IEA based on Ace (Rno)
- adrb2 (adrenoceptor beta 2): implicated via orthology, IEA based on Adrb2 (Rno)
- arc3 (amphibian RCA protein 3): implicated via orthology, IEA based on CD55 (Hsa)
- casp3.2 (caspase 3, gene 2): marker via orthology, IEA based on CASP3 (Hsa)
- cd40lg (CD40 ligand (TNF superfamily, member 5, hyper-IgM syndrome)): implicated via orthology, IEA based on Cd40lg (Rno)
- ctla4 (cytotoxic T-lymphocyte associated protein 4): implicated via orthology, IEA based on Ctla4 (Rno)
- cxcl10 (C-X-C motif chemokine ligand 10): implicated via orthology, IEA based on Cxcl10 (Rno)
- cxcl9 (C-X-C motif chemokine ligand 9): implicated via orthology, IEA based on Cxcl10 (Rno)
- cxcr3.2 (C-X-C motif chemokine receptor 3 gene 2): implicated via orthology, IEA based on Cxcr3 (Rno)
- cyp11b1 (cytochrome P450 family 11 subfamily B member 1): marker via orthology, IEA based on Cyp11b2 (Rno)
- gja1 (gap junction protein alpha 1): marker via orthology, IEA based on GJA1 (Hsa)
- hamp (hepcidin 1): marker via orthology, IEA based on HAMP (Hsa)
- icos (inducible T-cell costimulator): implicated via orthology, IEA based on Icos (Rno)
- il10 (interleukin 10): implicated via orthology, IEA based on Il10 (Rno)
- itgb2 (integrin subunit beta 2): marker via orthology, IEA based on ITGB2 (Hsa)
- LOC100494743 (intercellular adhesion molecule 5): marker via orthology, IEA based on ICAM1 (Hsa)
- LOC100494903 (intercellular adhesion molecule 5): marker via orthology, IEA based on ICAM1 (Hsa)
- mhc2-dab (major histocompatibility complex, class II, DA beta): implicated via orthology, IEA based on HLA-DQB1 (Hsa)
- mif (macrophage migration inhibitory factor): implicated via orthology, IEA based on Mif (Rno)
- ppa1 (pyrophosphatase (inorganic) 1): implicated via orthology, IEA based on PPA2 (Sce)
- ppa2 (pyrophosphatase (inorganic) 2): implicated via orthology, IEA based on PPA2 (Sce)
- ptgds (prostaglandin D2 synthase): marker via orthology, IEA based on Lcn2 (Rno)
- ptger4 (prostaglandin E receptor 4): implicated via orthology, IEA based on Ptger4 (Rno)
- stat6 (signal transducer and activator of transcription 6): marker via orthology, IEA based on Stat6 (Rno)
- tnfrsf11a (tumor necrosis factor receptor superfamily member 11a): marker via orthology, IEA based on Tnfrsf11a (Rno)
- tnfrsf11b (tumor necrosis factor receptor superfamily member 11b): marker via orthology, IEA based on Tnfrsf11b (Rno)
- tnfsf11 (TNF superfamily member 11): marker via orthology, IEA based on Tnfsf11 (Rno)
- vcam1 (vascular cell adhesion molecule 1): marker via orthology, IEA based on VCAM1 (Hsa)
- XB5909790 (MGC80314 protein): marker via orthology, IEA based on TXN (Hsa)

Further genes annotated to more specific terms (18):
foxp3 cd40 gsn cav2 LOC100485637 pparg adam17 cav1 fgl2 rorc sirt1 hmgb1 rps6 LOC108644500 hspa5 il6 kcna5 egfr
